Organism: Homo sapiens
Source: miEAA, miRTarBase mature

microRNAs (33):
- hsa-miR-1249-5p
- hsa-miR-1253
- hsa-miR-1278
- hsa-miR-1911-5p
- hsa-miR-217-5p
- hsa-miR-2355-5p
- hsa-miR-3202
- hsa-miR-4418
- hsa-miR-4434
- hsa-miR-4510
- hsa-miR-4516
- hsa-miR-4779
- hsa-miR-509-3-5p
- hsa-miR-509-5p
- hsa-miR-5197-3p
- hsa-miR-5703
- hsa-miR-596
- hsa-miR-6127
- hsa-miR-6129
- hsa-miR-6130
- hsa-miR-6133
- hsa-miR-665
- hsa-miR-6732-5p
- hsa-miR-6752-5p
- hsa-miR-6757-5p
- hsa-miR-6760-5p
- hsa-miR-6797-5p
- hsa-miR-6807-3p
- hsa-miR-6840-3p
- hsa-miR-6842-5p
- hsa-miR-6873-5p
- hsa-miR-6878-5p
- hsa-miR-7110-5p

microRNA set: TMEM63A
